plastid-encoded plastid RNA polymerase complex
Homo sapiens, Enrichr library Jensen COMPARTMENTS

Set type: proteins located in a subcellular compartment
Resource: http://compartments.jensenlab.org/

Genes (132):
- ABHD16A (abhydrolase domain containing 16A, phospholipase)
- ACP1 (acid phosphatase 1)
- ACP3 (acid phosphatase 3)
- ACSBG1 (acyl-CoA synthetase bubblegum family member 1)
- ACY1 (aminoacylase 1)
- ADA (adenosine deaminase)
- ADH1A (alcohol dehydrogenase 1A (class I), alpha polypeptide)
- ADH1B (alcohol dehydrogenase 1B (class I), beta polypeptide)
- ADH4 (alcohol dehydrogenase 4 (class II), pi polypeptide)
- ADK (adenosine kinase)
- AFM (afamin)
- AGBL2 (AGBL carboxypeptidase 2)
- AK1 (adenylate kinase 1)
- AK3 (adenylate kinase 3)
- AK4 (adenylate kinase 4)
- ANPEP (alanyl aminopeptidase, membrane)
- ARX (aristaless related homeobox)
- B2M (beta-2-microglobulin)
- BDH1 (3-hydroxybutyrate dehydrogenase 1)
- BDKRB2 (bradykinin receptor B2)
- CFB (complement factor B)
- CLPP (caseinolytic mitochondrial matrix peptidase proteolytic subunit)
- CLPS (colipase)
- CMPK1 (cytidine/uridine monophosphate kinase 1)
- CTSE (cathepsin E)
- DALIR (DNMT1-associated long intergenic non-coding RNA)
- DAZAP2 (DAZ associated protein 2)
- DDX21 (DExD-box helicase 21)
- DRAM1 (DNA damage regulated autophagy modulator 1)
- DSPP (dentin sialophosphoprotein)
- ECM1 (extracellular matrix protein 1)
- ENO1 (enolase 1)
- ENO2 (enolase 2)
- ENPEP (glutamyl aminopeptidase)
- ESD (esterase D)
- F13B (coagulation factor XIII B chain)
- FAP (fibroblast activation protein alpha)
- FDX1 (ferredoxin 1)
- FGF19 (fibroblast growth factor 19)
- FH (fumarate hydratase)
- FUCA1 (alpha-L-fucosidase 1)
- G6PD (glucose-6-phosphate dehydrogenase)
- GANC (glucosidase alpha, neutral C)
- GAPDH (glyceraldehyde-3-phosphate dehydrogenase)
- GART (phosphoribosylglycinamide formyltransferase, phosphoribosylglycinamide synthetase, phosphoribosylaminoimidazole synthetase)
- GBA2 (glucosylceramidase beta 2)
- GLA (galactosidase alpha)
- GLO1 (glyoxalase I)
- GOT1 (glutamic-oxaloacetic transaminase 1)
- GPD2 (glycerol-3-phosphate dehydrogenase 2)
- GPI (glucose-6-phosphate isomerase)
- GPT (glutamic--pyruvic transaminase)
- GPT2 (glutamic--pyruvic transaminase 2)
- GRIA1 (glutamate ionotropic receptor AMPA type subunit 1)
- GRIA3 (glutamate ionotropic receptor AMPA type subunit 3)
- GRIA4 (glutamate ionotropic receptor AMPA type subunit 4)
- GRIK5 (glutamate ionotropic receptor kainate type subunit 5)
- GRM7 (glutamate metabotropic receptor 7)
- GRN (granulin precursor)
- GSR (glutathione-disulfide reductase)
- GUK1 (guanylate kinase 1)
- GUSB (glucuronidase beta)
- HAGH (hydroxyacylglutathione hydrolase)
- HCRTR1 (hypocretin receptor 1)
- HEXA (hexosaminidase subunit alpha)
- HNRNPL (heterogeneous nuclear ribonucleoprotein L)
- HPRT1 (hypoxanthine phosphoribosyltransferase 1)
- IDH1 (isocitrate dehydrogenase (NADP(+)) 1)
- IDH2 (isocitrate dehydrogenase (NADP(+)) 2)
- INPP5J (inositol polyphosphate-5-phosphatase J)
- ITPA (inosine triphosphatase)
- KANSL3 (KAT8 regulatory NSL complex subunit 3)
- KRT15 (keratin 15)
- LAP3 (leucine aminopeptidase 3)
- LDHA (lactate dehydrogenase A)
- LDHB (lactate dehydrogenase B)
- LDHC (lactate dehydrogenase C)
- LIPA (lipase A, lysosomal acid type)
- LYPD4 (LY6/PLAUR domain containing 4)
- LYZ (lysozyme)
- MAPK10 (mitogen-activated protein kinase 10)
- MAST4 (microtubule associated serine/threonine kinase family member 4)
- MDH1 (malate dehydrogenase 1)
- MDH2 (malate dehydrogenase 2)
- ME1 (malic enzyme 1)
- MIER1 (MIER1 transcriptional regulator)
- MMRN2 (multimerin 2)
- MPI (mannose phosphate isomerase)
- MYBL1 (MYB proto-oncogene like 1)
- NDUFAB1 (NADH:ubiquinone oxidoreductase subunit AB1)
- NEGR1 (neuronal growth regulator 1)
- NLRP4 (NLR family pyrin domain containing 4)
- NOA1 (nitric oxide associated 1)
- NT5C (5', 3'-nucleotidase, cytosolic)
- OMA1 (OMA1 zinc metallopeptidase)
- OR4Q3 (olfactory receptor family 4 subfamily Q member 3)
- OR5AC2 (olfactory receptor family 5 subfamily AC member 2)
- PAX9 (paired box 9)
- PCOLCE (procollagen C-endopeptidase enhancer)
- PEBP1 (phosphatidylethanolamine binding protein 1)
- PEPD (peptidase D)
- PGC (progastricsin)
- PGD (phosphogluconate dehydrogenase)
- PGM1 (phosphoglucomutase 1)
- PGM2 (phosphoglucomutase 2)
- PGM3 (phosphoglucomutase 3)
- PIGC (phosphatidylinositol glycan anchor biosynthesis class C)
- PIGQ (phosphatidylinositol glycan anchor biosynthesis class Q)
- PKM (pyruvate kinase M1/2)
- PMPCB (peptidase, mitochondrial processing subunit beta)
- PRKG1 (protein kinase cGMP-dependent 1)
- PRTG (protogenin)
- PRTN3 (proteinase 3)
- PTBP2 (polypyrimidine tract binding protein 2)
- PTER (phosphotriesterase related)
- RAP1B (RAP1B, member of RAS oncogene family)
- RCC2 (regulator of chromosome condensation 2)
- SART1 (spliceosome associated factor 1, recruiter of U4/U6.U5 tri-snRNP)
- SCN2A (sodium voltage-gated channel alpha subunit 2)
- SHMT1 (serine hydroxymethyltransferase 1)
- SHMT2 (serine hydroxymethyltransferase 2)
- SNRPE (small nuclear ribonucleoprotein polypeptide E)
- SOD1 (superoxide dismutase 1)
- SORD (sorbitol dehydrogenase)
- STAB2 (stabilin 2)
- TALDO1 (transaldolase 1)
- TGM1 (transglutaminase 1)
- THBS1 (thrombospondin 1)
- TK1 (thymidine kinase 1)
- TNS3 (tensin 3)
- TPI1 (triosephosphate isomerase 1)
- VPS45 (vacuolar protein sorting 45 homolog)
